fatty acid beta-oxidation
Homo sapiens, Harmonizome dataset GO Biological Process Annotations 2015

A fatty acid oxidation process that results in the complete oxidation of a long-chain fatty acid. Fatty acid beta-oxidation begins with the addition of coenzyme A to a fatty acid, and occurs by successive cycles of reactions during each of which the fatty acid is shortened by a two-carbon fragment removed as acetyl coenzyme A; the cycle continues until only two or three carbons remain (as acetyl-CoA or propionyl-CoA respectively). (Gene Ontology, GO_0006635)

Link: http://amigo.geneontology.org/amigo/term/GO:0006635
Set type: biological process

Genes (46):
ABCD1, ABCD2, ABCD3, ACAA1, ACAD11, ACADL, ACADM, ACADS, ACADVL, ACOT8, ACOX1, ACOX2, ACOX3, ACOXL, ADIPOQ, AMACR, BDH2, CPT1A, CPT1B, CPT1C, CPT2, CRAT, CROT, DECR1, ECH1,
ECHS1, ECI1, EHHADH, ETFDH, HADH, HADHA, HADHB, HSD17B4, LEP, MCEE, MMAA, MMUT, PCCA, PCCB, PEX2, PEX7, PPARD, SCP2, SESN2, SLC25A17, SLC27A2
